Organism: Canis lupus familiaris
Source: Gene Ontology annotations
Aspect: biological process
Evidence codes: IBA biological aspect of ancestor; IEA electronic annotation

Genes annotated directly (2):
- UGCG (UDP-glucose ceramide glucosyltransferase): involved in, IBA; IEA
- FA2H (fatty acid 2-hydroxylase): involved in, IEA

GO term: glucosylceramide biosynthetic process
The chemical reactions and pathways resulting in the formation of glucosylceramides, any compound composed of a ceramide backbone covalently linked to a glucose. The glucose can be further elongated with the sequential addition of various carbohydrate units.
Identifier: GO:0006679
Synonyms: glucosylceramide anabolism; glucosylceramide biosynthesis; glucosylceramide formation; glucosylceramide synthesis
Parent terms: is a glucosylceramide metabolic process; is a glycosphingolipid biosynthetic process; is a ceramide biosynthetic process
